Organism: Danio rerio
Source: Gene Ontology annotations
Aspect: molecular function
Evidence codes: IBA biological aspect of ancestor; IEA electronic annotation; ISS sequence or structural similarity

Genes annotated directly (1):
- ak8: enables, IEA; ISS; IBA

Genes annotated directly: enables, IEA (4):
- ak5
- ak6
- ak1
- taf9 (TAF9 RNA polymerase II, TATA box binding protein (TBP)-associated factor)

Genes annotated directly: enables, IEA; IBA (4):
ak7a, ak2, ak7b, ak3

GO term: AMP kinase activity
Catalysis of the reaction: ATP + AMP = 2 ADP.
Identifier: GO:0004017
Synonyms: adenylate kinase activity
Parent terms: is a nucleoside monophosphate kinase activity
